# aminoacyl-tRNA ligase activity (GO:0004812)

Organism: Caenorhabditis elegans
Source: WormEnrichr library Coexpression Predicted GO Molecular Function 2018
Set type: genes predicted for the term from their co-expression with genes already linked to it

Genes (200):
aars-1, aars-2, abce-1, aco-2, alkb-8, atad-3, atl-1, C17G10.1, cars-1, cdc-48.2, clh-5, clk-2, cogc-3, coq-8, cps-6, cra-1, csr-1, cua-1, cul-3, cyk-3, dars-1, ddb-1, dhc-1, dhod-1, dis-3,
disl-2, dna-2, dyci-1, ears-1, eat-3, ech-5, eelo-2, egl-45, ego-1, eif-2alpha, eif-2Bepsilon, eif-3.B, eif-3.C, eif-3.D, eif-3.E, eif-3.G, eif-3.H, elpc-1, emb-4, erfa-1, erfa-3, F46F11.1, F52C6.3, F55F8.3, fars-1,
fars-3, fbf-2, fbxl-3, fce-1, fkb-6, fzo-1, gars-1, gfm-1, gldc-1, glh-1, glh-2, gly-3, gmps-1, golg-5, gop-1, gsy-1, gtbp-1, haf-2, haf-3, haf-6, hipr-1, hmgr-1, hmt-1, hpo-29, hsp-1,
hsp-6, hsp-90, iars-1, iars-2, ife-3, ipgm-1, ivd-1, K02F3.12, K04C2.2, K12D12.5, kat-1, kdin-1, larp-1, lars-1, lars-2, let-716, M04B2.4, mac-1, map-2, marc-6, mcat-1, met-2, mppa-1, mppb-1, msh-5,
msh-6, mtm-1, mut-7, nduf-9, nmy-2, nol-6, npp-14, npp-9, nsun-1, nsun-2, nuo-5, ocrl-1, ola-1, parg-1, parn-1, pars-1, pas-7, phka-1, pifk-1A, pitr-1, pmr-1, polq-1, pph-5, ppw-1, prde-1,
prg-1, prmt-5, psme-4, puf-8, qars-1, qns-1, R06F6.8, rack-1, rbd-1, rbm-28, rde-1, rha-2, rpc-1, rpl-13, rplp-0, rpn-1, rpn-2, rpoa-1, rpoa-2, rpom-1, rps-3, rps-5, rpt-6, rrf-3, rtel-1,
sart-3, sdha-2, sec-23, sep-1, skih-2, spg-7, spl-1, sqv-4, T04A8.7, T05H10.1, T10F2.2, T22D1.3, tag-151, tars-1, tat-3, tat-5, tbcd-1, toe-1, tsn-1, tufm-1, tufm-2, uba-1, ubh-4, ubr-1, ubr-4,
umps-1, uso-1, vars-1, vha-7, vps-16, vps-35, vps-51, vps-54, W06E11.1, wago-1, wars-1, wrn-1, xpd-1, xpo-3, Y119D3B.14, Y48C3A.20, Y53C12B.1, Y53G8AR.8, Y54E10A.11, Y54E2A.4, Y61A9LA.10, ythc-2, znfx-1, zyg-8, zyg-9
